# G protein-coupled purinergic nucleotide receptor signaling pathway (GO:0035589)

Organism: Mus musculus
Source: miEAA, GO Annotations indirect mature

microRNAs (6):
mmu-miR-1192 mmu-miR-15a-5p mmu-miR-320-3p mmu-miR-297a-5p mmu-miR-495-3p mmu-miR-340-5p
